microRNA set: Fzd2
Species: Mus musculus
Database: miEAA, NPInter mature

microRNAs (5):
mmu-miR-101b-3p, mmu-miR-344d-3p, mmu-miR-344e-3p, mmu-miR-410-3p, mmu-miR-582-3p
